# enzyme-linked receptor protein signaling pathway

Organism: Drosophila melanogaster
Source: Gene Ontology annotations
Aspect: biological process
Evidence codes: IBA biological aspect of ancestor

The series of molecular signals initiated by an extracellular ligand binding to a receptor on the surface of the target cell, where the receptor possesses catalytic activity or is closely associated with an enzyme such as a protein kinase, and ending with the regulation of a downstream cellular process, e.g. transcription.

Genes annotated directly (2):
- cnk (connector enhancer of ksr): involved in, IBA
- Crk (Crk oncogene): involved in, IBA

Further genes annotated to more specific terms (143):
- Actbeta (Activin-beta)
- Akt (Akt kinase)
- Alk (Anaplastic lymphoma kinase)
- aop (anterior open)
- ave (aveugle)
- babo (baboon)
- bcd (bicoid)
- bnl (branchless)
- boss (bride of sevenless)
- bsk (basket)
- btl (breathless)
- Cad96Ca (Cadherin 96Ca)
- Cdc42 (Cell division cycle 42)
- Ced-12 (Ced-12)
- CG10738 (uncharacterized protein)
- CG13398 (uncharacterized protein)
- CG31183 (uncharacterized protein)
- CG3216 (uncharacterized protein)
- CG3277 (uncharacterized protein)
- CG33958 (uncharacterized protein)
- CG34357 (uncharacterized protein)
- chico (chico)
- cic (capicua)
- ckn (caskin)
- clos (closca)
- csw (corkscrew)
- Dad (Daughters against dpp)
- daw (dawdle)
- Ddr (Discoidin domain receptor)
- dnt (doughnut on 2)
- dos (daughter of sevenless)
- dpp (decapentaplegic)
- drk (downstream of receptor kinase)
- drl (derailed)
- Drl-2 (Derailed 2)
- Dsor1 (Downstream of raf1)
- ebi (ebi)
- ECSIT (ECSIT)
- Egfr (Epidermal growth factor receptor)
- Eph (Eph receptor tyrosine kinase)
- Ephrin (ephrin)
- fkh (fork head)
- for (foraging)
- foxo (forkhead box, sub-group O)
- fs(1)M3 (female sterile (1) M3)
- fs(1)N (female sterile (1) Nasrat)
- gbb (glass bottom boat)
- Glyp (Glycogen phosphorylase)
- Gp150 (Gp150)
- grh (grainy head)
- grk (gurken)
- gro (groucho)
- Gyc32E (Guanylyl cyclase at 32E)
- Gyc76C (Guanylyl cyclase at 76C)
- HDAC4 (Histone deacetylase 4)
- hep (hemipterous)
- htl (heartless)
- Ilp1 (Insulin-like peptide 1)
- Ilp2 (Insulin-like peptide 2)
- Ilp3 (Insulin-like peptide 3)
- Ilp4 (Insulin-like peptide 4)
- Ilp5 (Insulin-like peptide 5)
- Ilp6 (Insulin-like peptide 6)
- Ilp7 (Insulin-like peptide 7)
- Ilp8 (Insulin-like peptide 8)
- InR (Insulin-like receptor)
- jeb (jelly belly)
- Krn (Keren)
- ksr (kinase suppressor of ras)
- lic (licorne)
- Lnk (Lnk)
- Mad (Mothers against dpp)
- mask (multiple ankyrin repeats single KH domain)
- mav (maverick)
- mbc (myoblast city)
- Med (Medea)
- modSP (modular serine protease)
- mTor (mechanistic Target of rapamycin)
- mts (microtubule star)
- Myc (Myc)
- myo (myoglianin)
- Nplp1 (Neuropeptide-like precursor 1)
- Nrk (Neurospecific receptor kinase)
- p130CAS (p130CAS)
- pbl (pebble)
- Pdk1 (Phosphoinositide-dependent kinase 1)
- phyl (phyllopod)
- Pi3K21B (Pi3K21B)
- Pi3K92E (Phosphatidylinositol 3-kinase 92E)
- pnt (pointed)
- Pp2A-29B (Protein phosphatase 2A at 29B)
- PRAS40 (Proline-rich Akt substrate 40 kDa)
- Ptth (Prothoracicotropic hormone)
- put (punt)
- Pvf1 (PDGF- and VEGF-related factor 1)
- Pvf2 (PDGF- and VEGF-related factor 2)
- Pvf3 (PDGF- and VEGF-related factor 3)
- Pvr (PDGF- and VEGF-receptor related)
- PVRAP (PVR adaptor protein)
- pyr (pyramus)
- Rac1 (Rac1)
- Raf (Raf oncogene)
- Rap1 (Rap1 GTPase)
- raptor (raptor)
- Ras85D (Ras oncogene at 85D)
- Reph (Regulator of eph expression)
- Ret (Ret oncogene)
- Rheb (Ras homolog enriched in brain)
- rl (rolled)
- Ror (Ror)
- S6k (Ribosomal protein S6 kinase)
- sax (saxophone)
- scw (screw)
- sev (sevenless)
- sfl (sulfateless)
- sgl (sugarless)
- Shc (SHC-adaptor protein)
- shn (schnurri)
- Sik2 (Salt-inducible kinase 2)
- Sik3 (Salt-inducible kinase 3)
- sima (similar)
- sina (seven in absentia)
- slpr (slipper)
- Smox (Smad on X)
- Socs16D (Suppressor of Cytokine Signaling at 16D)
- Sos (Son of sevenless)
- spi (spitz)
- Src42A (Src oncogene at 42A)
- Src64B (Src oncogene at 64B)
- stumps (stumps)
- tgo (tango)
- Thor (thor)
- ths (thisbe)
- Tie (Tie-like receptor tyrosine kinase)
- tkv (thickveins)
- tor (torso)
- trk (trunk)
- tsl (torso-like)
- ttk (tramtrack)
- Vav (Vav guanine nucleotide exchange factor)
- vn (vein)
- wit (wishful thinking)
- Zpr1 (Zpr1)

Identifier: GO:0007167
Synonyms: enzyme linked receptor protein signaling pathway; enzyme linked receptor protein signalling pathway
Parent terms: is a cell surface receptor signaling pathway
Child terms with annotated genes: receptor guanylyl cyclase signaling pathway (12); cell surface receptor protein tyrosine kinase signaling pathway (113); cell surface receptor protein serine/threonine kinase signaling pathway (18); cell surface receptor protein tyrosine phosphatase signaling pathway (2)
